Organism: Drosophila melanogaster
Source: Gene Ontology annotations
Aspect: biological process
Evidence codes: IBA biological aspect of ancestor; IEA electronic annotation; ISS sequence or structural similarity; TAS traceable author statement

Genes annotated directly (3):
- Ggt-1 (gamma-glutamyl transpeptidase): involved in, TAS PMID:16670001; IEA; IBA
- CG4752 (uncharacterized protein): involved in, ISS; IBA
- Cndp2 (Cytosolic non-specific dipeptidase 2): involved in, ISS

Genes annotated directly: involved in, IEA; ISS; IBA (5):
- CG10365 (uncharacterized protein)
- CG1492 (uncharacterized protein)
- CG17636 (uncharacterized protein)
- CG2540 (uncharacterized protein)
- CG4829 (uncharacterized protein)

GO term: glutathione catabolic process
The chemical reactions and pathways resulting in the breakdown of glutathione, the tripeptide glutamylcysteinylglycine, which acts as a coenzyme for some enzymes and as an antioxidant in the protection of sulfhydryl groups in enzymes and other proteins.
Identifier: GO:0006751
Synonyms: glutathione breakdown; glutathione catabolism; glutathione degradation
Parent terms: is a glutathione metabolic process; is a modified amino acid catabolic process; is a sulfur compound catabolic process
